Organism: Homo sapiens
Source: DisGeNET, curated associations
Class: Disease or Syndrome

Associated genes (5):
- DNAJC5 (DnaJ heat shock protein family (Hsp40) member C5): score 0.70; GENOMICS_ENGLAND, ORPHANET, UNIPROT; 5 papers
- TPP1 (tripeptidyl peptidase 1): score 0.30; CTD; 2 papers
- CLN3 (CLN3 lysosomal/endosomal transmembrane protein, battenin): score 0.30; CTD; 0 papers
- ATP13A2 (ATPase cation transporting 13A2): score 0.30; CTD; 2 papers
- CLN6 (CLN6 transmembrane ER protein): score 0.30; CTD; 1 papers

Disease: Ceroid Lipofuscinosis, Neuronal, Parry Type
UMLS: C1834207
